GO term: diacylglycerol diphosphate phosphatase activity
Species: Gallus gallus
Database: Gene Ontology annotations
Description: Catalysis of the reaction: a 1,2-diacyl-sn-glycerol 3-diphosphate + H2O = a 1,2-diacyl-sn-glycerol 3-phosphate + phosphate.
Identifier: GO:0000810
Synonyms: DGPP phosphatase activity; DGPP phosphohydrolase activity; diacylglycerol pyrophosphate phosphatase activity
Parent terms: is a pyrophosphatase activity
Aspect: molecular function
Evidence codes: IEA electronic annotation

Genes annotated directly (3):
- PLPP4 (phospholipid phosphatase 4): enables, IEA
- PLPP1 (phospholipid phosphatase 1): enables, IEA
- PLPP5 (phospholipid phosphatase 5): enables, IEA
